Organism: Homo sapiens
Source: ChEA3 tissue library, breast
Content: genes co-expressed with the factor in samples of this tissue

Co-expressed genes (300):
RGS10, TZMP1, SCFD2, WASHC3, ZCCHC17, LYPLAL1, ARHGAP18, RP13-512J5.1, BEX3, PRIMPOL, RAB4A, CARD16, CATSPER1, ZNF438, PIP4P2, FARS2, H2AC6, DIMT1, AC093616.4, PAIP2, MPP1, OST4, CGRRF1, TBPL1, RP11-578F21.9,
SWI5, RRM2P3, ENKUR, EFHC2, PTP4A2P2, RP11-1180F24.1, NRGN, SVIP, PPBPP2, SNAP23, SKAP2, GET1, GNG11, CFAP161, NDUFA6, PIP4K2A, XPNPEP1, CLEC1B, TM6SF1, NEXN, RUFY1, NT5M, MLH3, NDUFAF3, COMMD7,
TLK1, LY6G6F, ALOX12, RGS18, P2RY12, ACRBP, NT5C3A, HEXIM2, GMPR, LY6G6D, DCLRE1A, PF4, MTRF1L, CABP5, CMTM5, ANKRD55, NDUFS4, CCDC28A, ZMYND12, CXCR2P1, PPBP, CNST, TREML1, TNFSF4, KIF2A,
RP11-142C4.5, XK, FAM81B, KIF28P, RFESD, NAT8B, TTC33, SH3BGRL2, MPIG6B, TBXAS1, GLYATL1P1, OR2B6, SNCA, DCK, AL078584.1, AC006116.27, CAVIN2, NFE2, GP1BA, CCDC175, TUBB1, AC007906.1, PTCRA, GUCY1B1, TRIM40,
ARMC3, ZNF271P, MORC1, H3C10, GRAP2, SAXO6, RP3-370M22.8, ASS1P1, MAP3K7CL, BANK1, SSX2IP, ANKDD1B, NCOA4, BEND2, GLYATL1P2, H3P16, XXBAC-BPG32J3.20, SPX, GATA1, GFI1B, DAPP1, TMEM140, SCGB1C1, HEMGN, SLFN14,
DAMA-236L13.19, GSTA6P, MED12L, HBQ1, ATL1, OR2B2, CRBN, SVBP, MTRNR2L7, F13A1, ACCSL, TRPC2, MPL, SELP, P2RX1, EMC3, LIMS1, PTGS1, TRBV28, MEIS1, NPPA, GPSM3, E2F6P4, PF4V1, PCGF5,
PXT1, TRBV7-5, SCGB1C2, VN1R110P, TAL1, CMTM2, GNG8, NDUFAF4, ILK, MICU1, ARL6IP6, RAB37, ARL15, SUSD1, SUCNR1, ELOVL7, PRUNE1, GP9, FKBP1B, RP5-1055C14.6, H1-6, ST3GAL3, BIN2, LAMP5, PGRMC1,
LSMEM1, PCNP, LGALSL, RP11-550F7.1, NCBP2L, MYCT1, CAAP1, IL7, MAGOHB, GGTA1P, RGS6, PLEKHA8P1, IFI27L1, CDC14B, DNM3, MFSD2B, FTH1P11, GP6, FRMD3, DAD1, MARCHF2, PTGES3L-AARSD1, GP5, IFI27L2, PPP1R2P1,
RSU1, BBOF1, AGBL5, RP11-798K23.5, CTD-3214H19.16, DDX11L2, CDH20, PKHD1L1, RCHY1, CCT6A2P, WHAMMP2, KIAA1586, RAB33A, RP11-578C11.2, MDP1, ABCC4, RPA1, PDE6H, TRBV5-4, PGBD4P1, HACD4, MCEMP1, ACTR10, NT5C3AP1, SMOX,
NIPSNAP3B, SLC9A9, RAB8A, TRAPPC1, DDX11L9, HTATSF1P2, RNF212B, DDX11L10, BABAM2, EIF1B, VAMP7, ADGRE1, UIMC1, RPL23AP49, PRR29, SMIM5, ZFAND1, OSTF1, AQP10, ROPN1L, YPEL5, CYB5D2, MAX, H2BC16P, MKKS,
STMP1, GABARAPL2, TMEM50A, UQCR11, GNAZ, TLR5, IMMP2L, HTR2A, MMRN1, GAS2, ZNF185, CKLF-CMTM1, C11orf21, CRYL1, H4C9, UBE2F, RPL37AP1, EGF, LIMS3, CCT6A3P, ARHGDIB, SH3BGRL, RSPH14, TNFSF13B, RP11-206L10.8,
GSTO1, MFAP3L, VEPH1, RP11-632K20.7, RP11-142C4.4, FGFR1OP2, LSM1, ZBED11, BLOC1S5, ITGB3, RIOK3, NIFKP3, LPAR5, RP11-673C5.1, VCF2, HGD, MFSD1, H3P6, TMSB4Y, GPR55, ARLN, ZNF542P, RBX1, MOB1B, NXT2

Transcription factor: SMYD3 (SET and MYND domain containing 3)
